mitochondrion organization
Saccharomyces cerevisiae S288C, Gene Ontology annotations

A process that is carried out at the cellular level which results in the assembly, arrangement of constituent parts, or disassembly of a mitochondrion; includes mitochondrial morphogenesis and distribution, and replication of the mitochondrial genome as well as synthesis of new mitochondrial components.

Identifier: GO:0007005
Synonyms: mitochondria organization; mitochondrial biogenesis; mitochondrial organization; mitochondrion biogenesis; mitochondrion organisation
Parent terms: is a organelle organization
Child terms with annotated genes: mitochondrial fission (11); mitochondrial membrane organization (63); mitochondrial fusion (8); apoptotic mitochondrial changes (1); mitochondrial respiratory chain complex assembly (67); mitochondrial protein catabolic process (1); mitochondrial respirasome assembly (4)
Aspect: biological process
Evidence codes: IBA biological aspect of ancestor; IEA electronic annotation; IGI genetic interaction; IMP mutant phenotype; NAS non-traceable author statement; TAS traceable author statement

Genes annotated directly (47):
- AIM17 (Aim17p): involved in, IMP PMID:19300474
- ATP11 (Atp11p): involved in, IMP PMID:2142305
- CCE1 (cruciform cutting endonuclease): involved in, IGI with MHR1 PMID:12198175
- CLU1 (translation initiation factor 3 subunit CLU1): involved in, IEA
- CQD1 (Cqd1p): acts upstream of or within, IGI with UPS1 PMID:37073556; IMP PMID:37073556
- CQD2 (Cqd2p): involved in, IGI with MDM10 PMID:23781023; IMP PMID:23781023; IBA
- DML1 (Dml1p): involved in, IEA; IBA
- DMO1 (Dmo1p): involved in, IMP PMID:10628851
- DNM1 (dynamin-related GTPase DNM1): involved in, IMP PMID:9786946
- EMI1 (Emi1p): involved in, IMP PMID:19703468
- ERG29 (Erg29p): involved in, IMP PMID:16135527
- EXO5 (Exo5p): involved in, IMP PMID:20086101
- FUN14 (Fun14p): involved in, IGI with MDM10 PMID:27226123
- GEM1 (ERMES complex Ca(2+)-binding regulatory GTPase GEM1): involved in, NAS PMID:21945531; IEA; IBA
- HCM1 (Hcm1p): involved in, IMP PMID:20847055
- MAM3 (Mam3p): involved in, IMP PMID:10628851
- MCP1 (Mcp1p): involved in, IGI with MDM10 PMID:23781023; IBA
- MDM10 (Mdm10p): involved in, IMP PMID:19556461; NAS PMID:21945531; IEA
- MDM12 (ERMES complex subunit MDM12): involved in, NAS PMID:21945531; IEA
- MDM30 (SCF ubiquitin ligase complex subunit MDM30): involved in, IMP PMID:11907266
- MDM31 (Mdm31p): involved in, IMP PMID:11907266; IMP PMID:16020778; IEA; IBA
- MDM32 (Mdm32p): involved in, IMP PMID:11907266; IMP PMID:16020778; IEA; IBA
- MDM34 (ERMES complex subunit MDM34): involved in, IMP PMID:11907266; NAS PMID:21945531; IEA; IBA
- MDM35 (Mdm35p): involved in, IMP PMID:11907266
- MDM36 (Mdm36p): involved in, IMP PMID:11907266
- MFB1 (Mfb1p): involved in, IMP PMID:16790494
- MGM1 (dynamin-related GTPase MGM1): involved in, IMP PMID:15125685
- MIX17 (Mix17p): involved in, IEA; IBA
- MMM1 (ERMES complex subunit MMM1): involved in, NAS PMID:21945531; IMP PMID:8089172; IEA
- MSH1 (mismatch repair ATPase MSH1): involved in, IMP PMID:1334021; IMP PMID:15611870
- NGR1 (Ngr1p): involved in, IMP PMID:14570877
- PHB1 (prohibitin subunit PHB1): involved in, NAS PMID:12237468; IMP PMID:19221197; IBA
- PHB2 (prohibitin subunit PHB2): involved in, NAS PMID:12237468; IBA
- PIM1 (ATP-dependent Lon protease PIM1): involved in, IBA; IEA
- POR1 (porin POR1): involved in, IMP PMID:11488609
- PUF3 (mRNA-binding protein PUF3): involved in, IMP PMID:17210948
- RPM2 (ribonuclease P): involved in, IMP PMID:11404323; IBA
- RRG9 (mitochondrial ribosome assembly protein RRG9): involved in, IMP PMID:10029995
- RSP5 (NEDD4 family E3 ubiquitin-protein ligase): involved in, IGI with MDM1 PMID:10366593; IMP PMID:10366593
- SHE9 (She9p): involved in, IMP PMID:11907266
- SML1 (ribonucleotide reductase inhibiting protein SML1): involved in, IMP PMID:9774971
- SUN4 (putative glucosidase SUN4): involved in, TAS PMID:11958935
- TPK3 (cAMP-dependent protein kinase catalytic subunit TPK3): involved in, IGI with HAP4 PMID:19897478; IMP PMID:19897478
- UPS3 (Ups3p): involved in, IGI with UPS2 PMID:19506038; IGI with UPS1 PMID:19506038; IMP PMID:19506038
- VPS13 (membrane morphogenesis protein VPS13): involved in, IGI with MDM34 PMID:26370498; IGI with MMM1 PMID:26370498; IBA
- YME2 (Yme2p): involved in, IMP PMID:8514129
- ZIM17 (Zim17p): involved in, IMP PMID:15719019

Genes annotated directly: involved in, IBA (6):
CCM1 HSP60 NCA2 PET309 TCM62 YME1

Complexes and other annotated entities (2):
- ERMES complex: involved in, NAS PMID:21945531
- Prohibitin complex: involved in, NAS PMID:12237468

Further genes annotated to more specific terms (127):
INA17, ATP12, MIC10, TIM11, SDH7, TIM17, PNT1, SCO2, SDH6, TIM54, FIS1, TIM22, SDH3, FMC1, CMC2, ECM19, BCS1, TOM7, TAZ1, CBP6, MFI2, CRD1, SAM37, TOM40, FMP25,
TIM18, TIM23, ATP18, ISA2, ATP10, COX20, MIM1, UBC8, COX11, COA6, TIM10, PET117, COX23, SAR1, CYC2, COX13, ATP25, SAM50, YLH47, AIM24, SKP1, TIM8, MIC27, COI1, COX18,
QCR7, FMP10, RCF2, MIC60, CBS1, SAM35, FZO1, MSS51, MIC12, COA2, TIM13, PET122, MIC19, ATP20, CMC1, MIM2, TIM21, COX4, MIC26, COX17, SSC1, TOM20, MRX15, HRT1, SCO1,
COX19, TOM6, MGR2, UGO1, MDM38, RCF1, NUM1, TIM12, ATP23, TOM5, UPS2, SDH5, SOM1, QCR9, TOM22, MSS2, ATP14, COA1, AIF1, COX12, PET111, TIM50, TOM70, CAF4, MRPL35,
TOM71, CBP3, PET191, OMA1, MDV1, DJP1, COX16, ATG44, TIM9, COX14, PET100, FMP32, RPN11, SHY1, CDC53, CBP4, COA4, CDC34, MRP7, OXA1, INA22, MBA1, COA3, MZM1, MCO6,
SDH8, ACL4
